Organism: Mus musculus
Source: Alliance of Genome Resources curated wild-type expression
Aspect: anatomical structure

Genes expressed here (4):
- Cripto (cripto, EGF-CFC family member): (TS13, RNA in situ) PMID:10640699; (TS13, immunohistochemistry) PMID:10640699
- Pitx2 (paired-like homeodomain transcription factor 2): (TS17, immunohistochemistry) PMID:12074552
- Smpx (small muscle protein, X-linked): (TS15, RNA in situ) PMID:10882515
- Gata4 (GATA binding protein 4): (TS13, RNA in situ) PMID:8045339

Structure: bulbus cordis rostral half cardiac muscle
Identifier: EMAPA:16341
Parent terms: part of bulbus cordis rostral half; part of bulbus cordis cardiac muscle
